atrial heart septal defect 9
Caenorhabditis elegans, Alliance of Genome Resources disease annotations

An atrial heart septal defect that has material basis in heterozygous mutation in the GATA6 gene on chromosome 18q11.

Identifier: DOID:0110114
Synonyms: ASD9; atrial septal defect 9
Parent terms: is a autosomal dominant disease; is a atrial heart septal defect
Evidence codes: IEA electronic annotation

Associated genes (1):
- elt-1 (GATA-type domain-containing protein;Transcription factor elt-1): implicated via orthology, IEA based on GATA6 (Hsa)
